TGIF2 (TGFB induced factor homeobox 2)
Homo sapiens, ChEA3 tissue library, ovary

Content: genes co-expressed with the factor in samples of this tissue

Co-expressed genes (300):
PAIP2B, TSPAN7, EMX2, HSH2D, TEAD2, CCDC170, PNMA8A, SLC44A2, IGFBP2, RASSF9, RBM23, ZNF532, NOL4L, MED28, MEOX1, NUAK2, ADGRG2, BICD1, KIAA1217, CLIC5, PLEKHG1, RALGPS1, SYK, HIP1, KNOP1,
ARHGEF3, REC8, DOK5, CLDN6, SERINC5, CXXC5, ZHX2, LCLAT1, FGFR2, COL6A4P2, SOX17, CNTNAP3P1, LRIG1, SYNDIG1, AC013410.1, MAML3, DNMT3A, GPRC5B, IL17RD, ZNF136, LMO4, QRSL1P3, HMGB3P8, CXCR4, BAIAP2L1,
TRIM38, POU2F3, MEX3A, PDE6B, PCMTD2, LRRN2, BEND7, ENO1P2, ZNF544, KLHL24, CD9, NCALD, PTPN6, PCBD2, OR51G2, LOXL3, ZNF595, RTKN, ZNF141, CPXM1, LIX1, PHACTR1, TMPRSS3, FSAF1, IFT172,
RP11-428P16.2, BCO2, STON2, RPL3P2, ZNF835, CTTNBP2NL, TRO, ITIH5, REST, RPL23AP34, MEIS1, EMP2, SNRPD1, STAT2, AGBL5, GRIP2, ARNT2, EPM2AIP1, SLFN5, MAGEH1, GOLPH3L, MINDY4, RBM22P1, ALG11, INAVA,
MFAP2, OR7E101P, GMPR, ZNF608, RHOQP3, BCAM, ZNF43, NFIA, ADNP, IGBP1P3, ENO1P3, ZNF490, ING4, RP11-635O16.1, NTF3, HOMER2, RP5-828K20.1, POC1B, ZNF253, TMEM78, RAI2, AMOT, ACKR3, OR2AT4, CLK3,
RP5-1047A19.6, AC112198.1, RP11-277I20.3, ABHD16A, VGLL4, ZNF676, CTD-2057J6.2, RAC1P6, CNOT7P2, NAT8B, SPARCL1, FNBP4, GAPDHP75, PTP4A3, RP11-261C10.8, NOC2LP2, OR10AB1P, PNOC, TSPYL3, EIF4A1P8, KIF4B, LRTOMT, FOXR2, SRSF6, TNPO1P3,
UTY, CLPS, ZNF512, RP11-206P5.1, MSNP1, SINHCAF, BST2, ATF7IP, RPL23AP93, C3, CENPIP1, ALOX12P1, DSTNP4, GPR137C, SDHAP1, LYPD1, ASS1, EXOC4, DNAJC5B, SON, EIF2AK2, AC009274.6, PCNX2, CFL1P2, SGPL1,
KIAA0040, KRT18P57, PTGS1, KCNK5, RFT1, RP11-20L24.1, ESRP1, SAYSD1, IGBP1P5, MRPL28, SLC6A3, RP11-38O23.4, NCR3, VPS52, CEP41, MFAP1, ZNF844, ZSCAN12, LYPD5, LILRB5, TPPP3, RP11-96L14.7, CTB-167G5.6, DUX4L51, MX1,
DEFA10P, RPP14, MDK, RP11-514P8.6, ARF5, H2BC6, DGLUCY, DIRC3, RP11-162O14.1, RP11-162O14.2, PGAM1P11, MDM4, KLHL14, DAAM1, ZNF726, ZNF430, MORC4, ACE3P, NEO1, PMS2P6, MARCKSL1, SYT11, RP11-354K4.1, HINFP, SPON1,
PALM2AKAP2, AC005255.6, SUGT1P2, PLEKHA3, FES, VANGL2, LGR6, ARID5B, BCL9, KLK8, C4orf36, RSBN1, SH3YL1, MNS1, RP11-357K9.2, AC024560.3, TTC23, NEDD9, CDH1, ADAMTSL3, SYN3, F11R, MRLN, NYNRIN, AC074141.1,
SV2C, SCAF11, RP11-234A1.1, ZNF736, SFTPB, ACKR1, CTSW, PBX1, FHIT, VPS33A, IFITM1, ZNF708, FRMPD1, ZNF133, ADGRA3, IRF2BPL, LRRTM1, SIPA1L1, HNRNPA1P68, LSM8, SPATA13, INO80D, TEX9, SOX11, RHOT1P1,
S1PR2, TCF4, MTND5P11, NPAP1P2, ZNF397, NCOA2, TBX6, PPP1R13B, IRF2BP2, ATP9A, SMPDL3B, ITK, H1-1, RFX3, NAV2, DACH1, ZNF252P, ZNF426, PARD6B, C21orf91, FAM90A27P, INTS3, ETV6, CARS1P2, HUNK
